Relations of Homo sapiens TNNT1 in curated interaction databases, through Pathway Commons

TNNT1 interacts with AGRN (BioGRID) [PMID 29872149]; ARMC8 (IntAct/BioGRID) [PMID 21900206, 33961781]; BLOC1S2 (IntAct/BioGRID) [PMID 21900206]; BMPR1B (BIND/HPRD) [PMID 15761153]; BTN2A1 (HPRD) [PMID 16189514]; CCDC136 (IntAct/BioGRID) [PMID 25416956, 32296183]; CCDC85B (IntAct/BioGRID/HPRD) [PMID 16189514]; CCNDBP1 (IntAct) [PMID 31515488]; CDK5RAP2 (BioGRID) [PMID 33961781]; CHD3 (IntAct/BioGRID) [PMID 21900206]; CLIP4 (IntAct/BioGRID) [PMID 23414517]; DDX5 (IntAct/BioGRID) [PMID 21900206]; EEF1G (IntAct/BioGRID) [PMID 21900206]; FAF1 (IntAct/BioGRID) [PMID 21900206]; FXR2 (IntAct/BioGRID/HPRD) [PMID 16189514]; FYN (IntAct/BioGRID) [PMID 21900206]; GID4 (BioGRID) [PMID 33961781]; H1-5 (IntAct/BioGRID) [PMID 30021884]; HAP1 (IntAct/BioGRID) [PMID 21900206]; HMGXB4 (IntAct/BioGRID) [PMID 21900206]; HSP90AB1 (IntAct/BioGRID) [PMID 21900206]; IMMT (IntAct/BioGRID) [PMID 21900206]; JAKMIP2 (IntAct) [PMID 31515488]; KAT5 (IntAct/BioGRID) [PMID 21900206]; KRT27 (IntAct/BioGRID) [PMID 32296183].
TNNT1 interacts with KRT40 (IntAct/BioGRID) [PMID 25416956]; LARP1 (IntAct/BioGRID) [PMID 21900206]; LDOC1 (IntAct/BioGRID) [PMID 25416956, 31515488]; MAEA (BioGRID) [PMID 33961781]; MARS1 (IntAct/BioGRID) [PMID 21900206]; MMAB (BioGRID) [PMID 33961781]; MORF4L1 (IntAct/BioGRID) [PMID 25416956]; MYOM2 (IntAct/BioGRID) [PMID 23414517]; NACAD (IntAct/BioGRID) [PMID 21900206]; NAGK (IntAct/BioGRID) [PMID 21900206]; NFE2L2 (IntAct/BioGRID) [PMID 25416956, 31515488, 32296183]; NINL (IntAct/BioGRID) [PMID 16189514]; NSG2 (IntAct/BioGRID) [PMID 21900206]; OSBP2 (IntAct/BioGRID) [PMID 21900206]; OSM (IntAct/BioGRID) [PMID 21900206]; PI4KA (IntAct/BioGRID) [PMID 21900206]; PLEKHF1 (IntAct/BioGRID/HPRD) [PMID 16189514]; PNMA1 (IntAct/HPRD) [PMID 16169070]; PPFIA1 (IntAct/BioGRID/HPRD) [PMID 16189514]; PRKG1 (BioGRID/HPRD) [PMID 10601315, 33961781]; PSMC5 (BIND/IntAct/BioGRID/HPRD) [PMID 15604093, 16189514, 21516116]; RAD23A (BioGRID) [PMID 33961781]; RMND5A (BioGRID) [PMID 33961781]; RNF41 (BioGRID) [PMID 33961781]; SBK3 (IntAct/BioGRID) [PMID 32296183].
TNNT1 interacts with SDCBP2 (IntAct/BioGRID) [PMID 32296183]; SEC31A (IntAct/BioGRID) [PMID 21900206]; SERPINA4 (IntAct/BioGRID) [PMID 21900206]; SH3GL3 (IntAct/BioGRID) [PMID 21900206]; SMAD1 (BIND/HPRD) [PMID 15761153]; SMAD2 (BIND/HPRD) [PMID 15761153]; SMURF1 (BIND/HPRD) [PMID 15761153]; SMURF2 (IntAct) [PMID 18157088]; SNW1 (IntAct/BioGRID) [PMID 21900206]; TBPL1 (IntAct/BioGRID) [PMID 25416956]; TFIP11 (IntAct/BioGRID) [PMID 25416956, 31515488]; TGFBR1 (BIND/HPRD) [PMID 15761153]; TLK1 (BioGRID) [PMID 33961781]; TLK2 (BioGRID) [PMID 33961781]; TMEM98 (IntAct/BioGRID) [PMID 21900206]; TNNC1 (BioGRID/HPRD) [PMID 9448267]; TNNI1 (IntAct/BioGRID/HPRD) [PMID 8987992, 32296183]; TNNI2 (IntAct/BioGRID/HPRD) [PMID 9724539, 32296183]; TNNI3 (HPRD) [PMID 11904166]; TNNT2 (IntAct/BioGRID) [PMID 32296183]; TPM1 (IntAct/BioGRID/HPRD) [PMID 6822572, 21516116, 25416956, 25910212]; TPM3 (IntAct/BioGRID) [PMID 25416956, 25910212]; TRA2A (IntAct/BioGRID) [PMID 21900206]; TRIM63 (IntAct/BioGRID) [PMID 15967462, 18157088]; TRIOBP (BioGRID) [PMID 33961781].
TNNT1 interacts with TSPYL2 (IntAct/BioGRID) [PMID 32296183]; TULP3 (IntAct/BioGRID) [PMID 23414517]; UBE2D1 (IntAct/BioGRID) [PMID 21900206]; VIM (IntAct/BioGRID) [PMID 21900206]; WDCP (IntAct/BioGRID) [PMID 21900206]; ZC3H15 (IntAct/BioGRID) [PMID 21900206]; ZKSCAN5 (IntAct/BioGRID) [PMID 21900206]; ZMYND19 (IntAct/BioGRID/HPRD) [PMID 16189514]; ZNF250 (IntAct/BioGRID) [PMID 21900206]; ZNF768 (IntAct/BioGRID) [PMID 21900206].